# POU5F1 (POU class 5 homeobox 1) (part 3 of 9)

Organism: Homo sapiens
Source: GTRD 20.06
Method: at least one ChIP-seq meta-cluster of the factor in the promoter, -1000 to +100 bp from the transcription start site

Bound genes, continued:
AC010834.3 TMEM240 MICB UBXN7-AS1 RNF182 ENSG00000225513 TTC33 FASTKD2 RNF32 GLDC FAM43A NTMT2 ENSG00000279063 MTMR6 UTP14A SNORA21 LYPD6B U91328.2 ENSG00000261423 LMNTD1 PTH2 WDR81 DOP1A YRDCP3 ENSG00000279908
UBE2C ENSG00000255422 RING1 THAP7-AS1 ERCC4 BHMT2 NR1I3 FICD ENSG00000235748 PIK3C2G UCP1 KRABD4 OSTM1 U95743.1 ICAM2 ASAP1 ENSG00000215094 LOC124904039 ST3GAL1 RPL18AP9 PRR12 AC019349.1 TOPBP1 EEF1B2P6 OAS1
MIR4282 STAB1 RRP9 LCN12 ZBTB34 CFAP100-DT PABIR1 IRAK4 PGM2L1 HSF2BP NSD2 HYAL3 AL356966.1 ENSG00000280161 AKAP8L LAMP1 AC034226.1 AC020978.4 WNT9B ACBD5 RN7SL865P FOXD3-AS1 ENSG00000224337 AC104521.1 ENSG00000275646
TTC17 ODAD3 GMFG ANKRD42-DT TRIM15 OR51F2 FAIM LINC01336 CELF4 CLNS1A AC087239.1 FAM219B SAXO2 ENSG00000280266 SLC24A5 ENSG00000259609 AL138995.1 ENSG00000260702 CHAC2 RRBP1 LOC127814295 TMEM184B POMGNT2 ENSG00000267598 ENSG00000277311
MRPL41 MYOCD AC018752.1 ANKRD13C-DT RSRC1 ENSG00000272502 SNURF ENSG00000248986 HPF1 CRLS1 RPL7AP29 ENSG00000214433 OSBPL8 S100A13 DPH5-DT ENSG00000271180 EIF3G OR7E14P CACNB1 GPATCH3 AC105094.2 ENSG00000278905 NIPAL4 LHX4 HSPA4L
ZNF771 VWDE SH3TC2 NUDT6 GPSM2 ENSG00000279617 ENSG00000283263 MIR4783 FAM240C CNOT6 ENSG00000225701 MTND5P16 GPHN RPRML MIR1284 ABCA10 ILDR2 LINC01821 S1PR1 ENSG00000258457 ACLY SP3 HMGB2 HLFP1 AC022007.1
AC254629.1 LRRK2 ENSG00000248231 AL590822.1 AC016907.2 NDN POU3F2 WIZ CDC25A ABCC11 GLYATL2 TEX264 RPP30 SLC71A1 UBE3B AC145124.1 ZBTB17 PRRC2A MASP1 PPP1CB VGF RNU6ATAC42P RNU6-787P ZNF599 BCL7B
CLEC2L DBNL PLA2G2E MIR449C TM9SF2 C11orf91 CFAP44-AS1 SLC38A2 TMEM53 AC245884.10 LOXL4 ZNF660 ACOT4 IQCC TMEM184A SMCO2 KRTAP10-7 SLC3A1 ENSG00000249307 LOC646012 DUSP22 AC139149.1 LYST AL136322.1 SLC25A25
RNU6-813P LOC105373876 ENSG00000281880 IRS4 AL358335.2 LARS2 AC008572.1 FRG1BP ADAMTS20 ENSG00000233918 ENSG00000254854 DCUN1D4 FRG1-DT AP2A2 SNHG4 ERBB2 FUT9 LRRC36 ZNF57 NOSIP NCOA7 EPOR S1PR3 NEK1 USP3
GRPR MMP1 EWSR1 AF111169.2 UBIAD1 ENSG00000273870 TNNT1 CCDC182 AP003550.1 UBXN6 C1QTNF1 ZBTB44 AC010894.3 ZFAND1 LYN HHEX PRSS48 TYMP USP25 CD24 CYCSP2 INTS4 MTF2 DHX15 TRIM26
ZBTB49 IRF4 CCNE2 SLTM PSG8 NTNG2 MYBPC2 AL513304.1 COX17 CIMAP3 PHETA2 ENSG00000232445 SEC14L1 SLC25A5 LOC101927993 MAP2K4P1 SEPHS1 CTCFL AL161421.1 ENSG00000236053 NKAPD1 GLB1L DNAJC28 ERCC2 AC093620.1
ERMARD SLC13A5 TDRD15 ENSG00000234383 RNU2-61P RBPJL DNM1 H1-0 AL008721.2 ABL1 ANXA9 ID2-AS1 CAPN10 PAK5 NIPBL HNF1A-AS1 EPB41L4A-DT AC011498.2 CD44 ACSS2 TFPT POLR3H TMEM267 AC005696.2 VWA3B
PRR23A USP54 ENSG00000265798 AC015912.3 PBX2 DHRS12 MTND4P6 OR10Z1 GPC5-AS1 AC024884.2 SNCAIP TMEM131 MSH3 DNAH8 TGM5 KDM4C ENSG00000258777 PLEK2 ACTG1P25 AL356421.2 BAHD1 LINC00304 PFN2 SH3GLB1 ENSG00000219608
JUP TP53BP2 MCUR1-AS1 KCNN4 PPP1CC RNU6-31P COL6A4P1 ENSG00000244292 ZNF835 TNS2 RAB41 RNF213 LINC00629 TMPRSS7 FEZF1 LOC124909376 COPS2 ELAVL4 DARS1-AS1 AC099811.5 PSMD12 CACNA2D4 LOC100420114 RIPK2 GAR1
GSDMA CYP51A1-AS1 CGAS ZNF141 DNAJC25-GNG10 ENSG00000277583 KAT2A ENSG00000261884 RPL5P11 SOX6 KNSTRN ATP6V0E1P4 VCPIP1 LINC01089 RTRAF LRCH1 ENSG00000213264 ENSG00000234177 ANPEP CT66 ENSG00000251131 LINC02270 TTI2 SMAD5 RPL23AP5
MARCHF6-DT TMEM203 PKMYT1 DPF3 GPER1 CCDC82 RPS24P4 CTSA ENSG00000204403 IL1R1 IKBKB-DT AMFR LOC283683 SLC24A3-AS1 CEP250 MIR7158 ENSG00000273806 SMARCD2 LMBRD2 AC096745.2 AMOTL2 MDH1B HAGLR FHL1P1 ENSG00000232504
MIR4455 HS6ST3 NFE2L1-DT ISYNA1 COL15A1 XRCC3 NOL7 AC009812.1 UPB1 SLC10A7 HSD17B11 ENSG00000224700 KLHL11 ZNF324 TPPP2 ENSG00000266904 ZNF540 SACM1L CAV2 NME2 FPGT-TNNI3K C1orf141 ENSG00000253603 SERPINI2 LDAH
CCNDBP1 C2orf42 MIR31HG ATG16L2 ZC3H4 CPXM2 WDR91 LOC100130801 SLCO6A1 RPL9P6 C20orf204 RN7SKP148 SCUBE3 BACC1 KNCN CD36 SYDE1 CD2 IGLV11-55 TAF1A-AS1 ENSG00000231236 LINC02749 PTPN7 AC003982.1 LINC02722
FXYD7 ANKRA2 BTBD7 GCATP1 GTSE1-DT ZNF709 HAS1 DGKD SP100 NDUFS4 FAM21EP RHPN1 CTRB2 UNC50 SYT16 PRKAA1 ENSG00000237801 TAF13 KCNH1 PLPBP RFC2 AC021491.3 AC008760.2 LRRTM4 AC027801.4
TNS3 NID2 LINC01585 ST8SIA6 ALDH3A2 ENSG00000228801 CNPY2 ENSG00000186076 GMNC SSR3 ENSG00000224277 KAZALD1 LINC01090 AGXT2 ENO2 MT-TT DLL1 ENSG00000205414 NDST3 ENSG00000237842 AC008543.5 SUSD6 ENSG00000232492 UBXN2A ENSG00000223734
PEX5L ATXN7L2 ENSG00000280432 CLHC1 AC007610.2 PIR FEZF1-AS1 UCN2 SNHG15 POLR3DP1 MIR378D1 TMEM139 TSTD2 ENSG00000283635 ANAPC10 ENSG00000229792 CD96 ZNF205 MIX23 ENSG00000225905 ZNF425 AL031665.2 MIR4474 LCMT1 EGLN2
ZNF407 ZNF724 AC005486.1 GARS1 TOMM6 SLC36A4 MIR4307 RPA2 FAM120AOS BEX3 ALS2 TYK2 LINC01140 GTF2B NT5DC4 CCDC25 CLMN AL133215.3 TNFSF13 MAP3K7CL ARV1 SEMA4F TNFAIP1 OR13Z3P AL136987.1
BEX1 PSMB1 NEAT1 AC009154.2 ENSG00000260010 MIR378B RNA5SP530 PSG5 ZNF655 BRCC3 ENSG00000264070 ARL4D SLC52A1 AL513327.1 ATP8A2 GBX2-AS1 CFAP57 SRPRB GAB1 AC006946.3 MS4A6E HEATR5B PRR20G DDX11L2 GIT2
AP003680.1 GTF2E2 SNORD116-3 ATP6V0D1-DT ZNF625 SEMA3C RNU6-157P CSRNP1 ERI2 RNF38 RNU6-1281P ARHGAP26-AS1 DCN IGHV7-27 NMUR1 RNA5SP283 IBTK AP000941.1 AC004470.1 AC020765.2 WWP2 CBL CENPB KRT25 LOC124901405
EBI3 NEK4 MINPP1 SMPDL3B AURKC SSC5D LGALS1 ENSG00000254583 ENSG00000177418 RPS6KL1 AC097491.1 LINC02473 AC002480.2 ZNF180 ENSG00000274884 FBXO47 THAP12 MROH1 PLA2G4D DDIT4 SIRT1 OR5BH1P DHX8 HES5 RN7SKP103
TRGV7 LEPROTL1 RPL18 HOXC13-AS ENSG00000242162 ENSG00000283065 RNU12 SRFBP1 LINC01214 SLC11A1 ZNF593 REELD1 TPM1 LARGE1-AS1 ENSG00000280671 OS9 MTRF1 TMEM42 CDCA7L RNU6-902P C2CD4A LOC105371956 ENSG00000233713 EPB41L5 KLLN
AC091564.5 AC084706.1 LRRC8A CERT1 PHACTR4 DKC1 CCDC110 AL359095.1 OR6K1P AC097103.1 SNORD116-25 ENSG00000204529 KASH5 ZNF618 ETFBKMT RN7SKP142 NDE1 ENSG00000243280 CLTB GRAMD1B THNSL1 METTL4 LTF GPLD1 IFRD2
DYNC1LI2 SLC52A2 TRBV28 RELCH C12orf43 ROBO3 LOC105373390 LINC01612 AC010913.1 LMO3 RGS1 PLAT CFAP144 SLC35E3 HRH3 ZNF544 VPS72 REST NDUFB2P1 NEDD1 PLAC1 ENSG00000251521 IGF2-AS PANK1 ENSG00000258957
ENSG00000234535 LDLRAD4-AS1 HARBI1 SLC2A9 FGF14-IT1 RN7SL566P ZNF274 AC134043.2 TSNAX TNNI3 NTSR1 ENSG00000224647 KCNN2 AVL9 AC023389.1 CCL2 RPH3AL TCFL5 ATP2A3 COMMD6 MIR6089 AC007349.3 SPATA13 AL391422.2 GCNT1
ACTG1P22 DCTN3 KIF11 SRSF1 RNU6-384P LEFTY1 LOC105377155 CUL4A SHISA2 ENSG00000226840 PHC3 DNAJC24 VIPR1 HCP5B RASAL1 AC025810.1 BMP7 LOC124904522 RPL31 YRDC ENSG00000264116 ENSG00000243479 SETD2 ZNF410 LRRC78P
S1PR2 MUSK CUL4B LARS1 UFC1 ENSG00000265460 CENPI MOB3C LMTK2 FRMPD1 RN7SL150P UBXN11 HAPLN4 CALR3 SRRM2 PRSS23 ENSG00000217862 RIMS4 AC116616.1 CCSER2 MOAP1 MCM7 SP7 SOX14 HPCAL4
RNF24 MYD88 RAB30-DT TPT1 TMEM62 FREM2 RFPL3S LINC00538 AC106872.9 AC007993.2 KCTD21-AS1 MIR135A2 CPD ENSG00000223478 ZBTB20 MUC5B THBS3-AS1 C17orf114 AC079910.1 NEK3 SNORA70J RSF1 PRKACB PAX9 ENSG00000271949
FAM234A DLGAP1 B3GLCT BLMH SLC67A2 GALK1 CEACAM16-AS1 ENSG00000222496 H4C13 FKBP14 MGLL UBE2Z SUPT6H PRH2 MIEF1 ZFP90 NUDT15 AC002368.1 GJA1 AP003555.2 AC004053.1 ENSG00000226945 CEP83 RBM26 UNC5B-AS1
AL031432.3 TSTD3 ENSG00000226999 MVB12A LOC105372209 ENPEP MIR106AHG RPS3P1 ENSG00000224341 TRIM52 EME1 ENSG00000272969 ZBTB25 SPEG TBPL1 ENSG00000279219 CHPF COX4I1 SLC41A2 CAST ELMO2 RASA4 DEF6 TTLL1-AS1 H1-5
ENSG00000270405 SDC2 NKAIN3 SERP1 ZNF843 PABIR3 ENSG00000221961 COL4A4 CD82 GHDC MUS81 CDC20B ZNF592 MIA2 GOLGA7B-DT NEDD8 HOXB7 SLC1A1 FAM124A AL592166.1 ENSG00000259900 C13orf46 DDX59-AS1 B3GALT5 TRAK2
RAB1A GATA4 GAPDH ZNF622 MED30 ARL4C SMG8 AC005725.1 C2orf69 IWS1 H2AC14 NEU3 AC104964.4 ANKS1B TMEM218 PALM2AKAP2 TMEM200B GBA2 LOC124903031 SF3B4 POC1A SNPH PXMP2 NCOA2 ZBED4
AKT2 ATP2B2 PTPRS VN1R2 MIR762HG GPC6-AS1 INTS15 TEDC2-AS1 PLA2R1 CERS5 TRANK1 DNAAF10 SKOR1 B3GALNT2 ENSG00000236604 ENSG00000260976 TRGV10 NOTCH2 HAUS2 AC022884.1 PEX2 AC125421.1 RPS3AP49 ENSG00000233827 BTAF1
TTC31 INSR DCUN1D2 LINC01255 FBRS PIWIL4 LOC101928254 PSME2P3 HTR1A SLC38A4-AS1 ARHGEF40 DDX54 ENSG00000236136 PPA2 UBAC2-AS1 MRPS7 AC051619.8 AADAC RN7SL498P AIFM3 EMC8 DIS3L2 ENSG00000205794 AOC4P LNX2
LOC105371296 WFDC1 ENSG00000213644 PDE3B H2BC26 B3GAT2 MRPL54 ENSG00000280120 LOC124900313 TIMM22 MLLT10 AL080276.2 DTX2 TMEM87A ENSG00000233073 ENSG00000224540 EXOC4 MACC1 SYP-AS1 TIPIN UBE2F-SCLY ENSG00000224908 SNORD35A KC6 DPEP3
FAM167A ABCF3 SSX2IP ARRDC1-AS1 C1RL ENSG00000253582 TAFA2 RNU1-22P AC005379.1 ENSG00000214975 ENSG00000257390 DIS3L-AS1 MIR1289-1 CGB1 RWDD3-DT VCL MIR193BHG GNB1 SYF2 ENSG00000269516 TEN1 NOS2P4 CDK4 ID1 LINC00574
AC136475.5 FOXK1 RHOXF1P1 TMEM237 RNU6-886P CFAP97D2 URGCP ENSG00000258033 CD63 RNA5SP60 ENSG00000230585 ENSG00000197182 ENSG00000232104 TRAPPC8 MTND2P23 RTL5 TADA1 ENSG00000231167 MAFK JMY H2AC4 ZNF516-DT DIO3OS DNMT3B WDFY1
AC011472.3 SHBG TAF1B AC022098.4 PAIP2B ENSG00000241661 TSPAN17 RNU6-638P ENSG00000253477 OR5J7P AL353708.1 PDE1A RBFOX2 CCDC134 CRTC3 ENSG00000280194 AL161757.5 PRELID3BP5 PGLYRP3 B4GALT6 VPS37D ZFP41 MTCO1P47 PLAGL1 KCNK6
UBALD2 TAF2 CALU PTEN IKZF1 STX18 ENSG00000263873 AL356740.3 Z82244.2 AC078905.1 NIPA1 AC025465.4 NXPH4 NEDD4L RAB12 ZNF485 TSPEAR-AS1 BCL2 AC009166.1 ENSG00000225870 KCNQ1-AS1 C5orf24 ENSG00000230533 DEPDC1 PRR14L
PLBD1 VKORC1L1 EVI2B ZNF449 MRFAP1 COL9A1 NCKAP5L UBL7 FIRRM LOC645967 TRIP6 MUCL3 C12orf42-AS1 APOD MTND5P41 BCAR3 CSE1L-DT PAQR3 WNT7B PNCK AC010273.2 SART1 NRIP1 PPP1R18 ENSG00000261595
RBM20 CNOT2 RNA5SP75 ENSG00000267799 TFDP2 ERBB3 NR1H3 KRABD3 ARAF ENSG00000263917 RAC3 B3GNT8 SFTPC MMP10 ENSG00000227363 ENSG00000235926 NFYA SLC25A46 TRAJ39 YOD1 AJ009632.2 FAM86C2P AC112495.1 AC012409.4 GMPPB
NXF4 ARRDC4 TTC4 POM121C SPSB3 ENSG00000224032 LINC00648 TMEM11 ENSG00000265888 KCNE3 PDZD9 PSPN CNPPD1 MHENCR CMPK2 AKAP11 BRD3 ENSG00000255949 MORC4 EEF1A1P31 TCEAL5 PIERCE2 DOC2A NDUFC1 ENSG00000257155
RPL21P2 PPIAP64 ANKRD9 ENSG00000226041 SMG1 SLC68A1 ACAP1 SLC1A5 TMPPE ENSG00000225398 ARK2C LY6E LMLN RNU6-1034P TRAF1 BARX1-DT ENSG00000270729 ENSG00000279363 ENSG00000230457 CD68 CCDC61 CACNA1H RPGRIP1 RPS12P28 CCNI
B4GALT2 DCTN6 ENSG00000255329 ENSG00000254755 BBS5 POU4F1 KHDRBS2-OT1 DMRTA1 CEP57L1 CHAMP1 ENSG00000238324 VAC14 AP001178.1 PHF20 ENSG00000241102 LOC124906712 AC024619.1 AC011840.3 TAC1 AL596087.3 FGD6 APC ENSG00000225813 HYKK SLEAR
ENSG00000236352 TKFC LAP3 PASK LOC101929609 MAPK9 CPB1 LINC01535 UBE2A PTPRN JUND BX255925.1 RPL7P47 MCF2L LOC101059974 RIC1 LPIN3 OTUD6B-AS1 ENSG00000270433 MAGEF1 FOXN3-AS1 TGFBR3 KRT8P12 TMEM150C RUFY2
ADARB2 AC007938.2 KIF21B GGH STRIP2 NONO PRMT8 LOC105379311 FBXL15 SYT12 ENSG00000270413 HNRNPDLP1 CTNNA2 GAPDHP34 LINC03002 DLC1 ADAM7-AS2 GRIP1 LDHB C7orf57 ENSG00000243440 AL365295.1 C3orf52 LOC102724323 ENSG00000270344
RAB35 ENSG00000237662 BICRAL TLE1 NODAL METTL16 ENSG00000230703 AC025766.1 ROMO1 TSFM CMPK1P2 RPL31P37 AC097382.1 AC127002.2 RNA5SP498 HLCS HIVEP1 AC092849.2 HNRNPA0 LOC124903750 ENSG00000263482 LEMD3 MRPS31 SEC23IP ENSG00000226410
UQCC3 PBK ABCA3 AC109347.2 ACOX2 SIDT1 METTL22 LOC124905040 ADGRG3 MIR4466 USP38-DT CCDC7 AC079336.4 IGFBP7-AS1 CFAP54 AC107373.2 TMEM145 MLLT3 CIRBP POLDIP2 CDK2AP2 ORMDL3 RNU4-9P LIN7B ENSG00000279686
IDI2-AS1 DENND4C NUP155 PSMB5 SAT1 DNAJC4 ABHD8 AL035425.3 FRS3 CSNK2A3 ZACN ZMYND11 TNPO3 RALA WDR37 PKIB SLC26A3 ENSG00000263396 ENSG00000248925 TAPT1 MYF5 ENSG00000255502 C11orf98 PROX1-AS1 DARS2
RN7SK AC069079.1 MFSD12 MAPK8 MIR222 PNPLA7 IRF2BPL KIF18B RPL7AP5 SSU72-AS1 DUX4L8 ENSG00000237436 EXOSC9 RPL39L MRPS24 UBQLN4 TEAD4 MIR7852 OSGEPL1 RABEP2 LEO1 CFAP126 DTNBP1 RPL31P22 AL121906.1
AC010271.2 ENSG00000260165 LPAR5 AC026320.1 LOC100287808 LOC124900530 Z99943.1 AC073263.1 H1-1 STAMBPL1 PRR5L ENSG00000262633 SLC16A6 ANTXR1 PCGF1 MIR425 SAE1 GLB1L2 CHEK2 LTBP4 ENSG00000279103 HTT SRRM5 ADGRG6 ZBTB4
ENSG00000270688 ENSG00000233270 MIR5091 HTR7 RNU6-935P HTR2A-AS1 TRBV14 LOC101928937 CASZ1 AP000769.2 NUP37 ENSG00000225226 MIR576 CAMK2B RABL2A RPL5 SLC35D1 MOK BEND5 SNORD42A PLAU MIR210 GOLGA2P5 ENSG00000276431 DDX19A
RBM46 ENSG00000280173 EBF2 MTA1 AC027243.1 CUPIN1P SH2B3 LINC00293 TXLNA CRB2 CNN2 CYLD PIK3IP1 KCNQ3 TRAF7 DENR SPECC1-DT SIPA1L1 CDK5RAP1 VAV1 SCN2A ENSG00000226577 POLR2F-AS1 FXYD3 RPS19P1
ENSG00000269307 ENSG00000271853 NDUFB5 MIR4540 NUDT17 ENSG00000235354 ENSG00000283352 COQ5 ENSG00000237352 SNORA57 DEDD RTKN TNFAIP8 CWC22 TMEM232 AC099811.4 AL358613.2 CENPO AC087627.1 ENSG00000237265 EGFLAM-AS5 FADS2 TXNL1 GATA6-AS1 TTLL7
TRBVB REP15 ENSG00000231793 ANKRD20A18P AC021483.2 ENSG00000239332 ERICH6B NEDD9 LRP2BP-AS1 CDH13 PUDPP3 ENSG00000273750 TRARG1 ENSG00000230084 DUSP3 SKOR1-AS1 PES1P2 LOXL1 KDM7A-DT ENSG00000266441 FAM215A FGF19 PLA2G4C LINC01708 PREB
DENND1B SLC6A12 ENSG00000272277 DKK2 CARD19 SMG1P1 AC073539.1 ENSG00000270400 ARID2 AC145207.1 PODXL2 PALS2 ZSCAN18 TXNL4B ARID1B MFSD2A SNCA-AS1 PMS2P1 PLEKHH3 EIF5A2 AC007403.1 AC011731.1 ACOX3 DPY30 PLXDC2
IFT70B MYH11 GATA5 CLEC3B LINC02123 RSRC2 ORC5 RFESD CATSPER2 MMRN1 ZC3H6 ENSG00000255121 ENSG00000132204 LOC100420981 ODC1 LMNB2 ENSG00000233063 PLAC9 MIR485 BTD RPL18P10 TFR2 FMC1-LUC7L2 TXNDC9 SMURF1
MIR4636 AC104237.3 ENSG00000256044 DEF8 PARP9 CACNG6 ENSG00000230005 HNRNPUL1 SETBP1-DT MANEA-DT CDNF ENSG00000246100 ZSCAN12 TUT1 SNHG26 PHACTR2 NORAD FLJ20712 SACK1D DCLK1 ENSG00000249593 GVQW3 SESTD1 FOXC1 PRELID1
NAB1 GPRIN3 GPX8 PHB2 ALG2 FCHSD2 ZNF566-AS1 ENSG00000280241 PRKCG AC107021.2 RIC8A MPIG6B SLC66A3 DNAH11 TPST2 DIPK1A MTND6P19 AC000035.1 RASSF8-AS1 TRIM45 NADK2 EIF2AK1 P2RX5-TAX1BP3 ATP11C PMS2P3
ENSG00000279040 PGM3 CMTM8 FAM131A SYT5 LOC124903233 LINC01775 CDRT4 MYL6 ELOB ENSG00000276496 RCHY1 ARF3 MPDU1 TSPY26P MANF ENSG00000225670 PMP22 FERMT2 DENND10 HORMAD1 SYNCRIP H4C8 GOLGA4-AS1 BEND3
ENSG00000260209 PCNX4 TSR2 TMEM269 LIPA UBN1 LOC124900182 VWA5A LOC107984761 TRAPPC4 NDUFB9 ENSG00000236153 FAM156A SNIP1 MUC19 LINC00662 CBX3 DMD KIF27 ENSG00000230156 AK2 ENSG00000268061 SALL3 ENPP7P7 MSL2
ENOX2 ENSG00000248817 FARP2 RPL7L1 SPARC SLC25A53 TONSL S1PR5 LINC02192 CREB3L3 CCL28 AC103724.3 ENSG00000264845 TXNRD3 ZBTB43 ENSG00000227873 ENSG00000253567 ATG2B UPK1B AL590438.1 CREB5 ENSG00000279357 ENSG00000233183 RNU6-1115P LINC01973
ENSG00000226659 ENSG00000227758 NR2C2AP TXNIP AC069234.4 ARMH3 AC021678.2 KLF13 WDR76 TSPYL2 ANAPC4 COLEC10 NSMF RAB14 ENSG00000257225 ENSG00000141858 BRD7P2 MEN1 COX10-DT RNA5SP146 RRM1 AFG2B HBQ1 MIS18A-AS1 GREB1L-DT
HNRNPL GLUD2 RNVU1-14 SNORD115-39 RPL13P2 ENSG00000261067 MAFB SDHAP3 ENSG00000223635 CNEP1R1 RSPO3 ENSG00000228327 AP000426.1 RNF130 AL354794.1 LINC01783 ENSG00000255443 PACS1 SFXN4 CCNF ZFAND3-DT TRPC6 LINC01611 ENSG00000232068 DNAAF6
ZGLP1 MAML1 TBX5-AS1 ZCCHC13 GALNT9 AC027688.2 CASD1 MIR548AL AMER1 ENSG00000235363 SREK1 ENSG00000223475 AL451085.1 CCDC93 PPM1B SV2C PQBP1 MIR4252 ALDH1B1 SNORD62B CAPNS1 AC079766.1 PDGFRB CHIC2 ENSG00000229388
SMG7 SEC22B RNU6-738P LINC02875 MROH2A AC118653.1 KTI12 LOC124904701 SLC30A9 BTBD10 FBLN5 LOC124902723 VEGFC FNDC1-IT1 ARSI TSPAN18-AS1 CYP39A1 RNU6-1307P ENSG00000253669 RAB4A-AS1 MT-ATP8 ENSG00000228681 ENSG00000265125 MIR4479 TRAV29DV5
CTSB AC068987.2 CAPN15 KDM4D FBN3 ME3 KCTD21 INPP1 HERC6 ENSG00000112541 ENSG00000263809 CMTM6 MED14 ARHGEF17 POLR1A ENSG00000229827 PEF1 CFAP96 ENSG00000253711 MRPL32 CYP4B1 ALDH3B2 ENSG00000225774 CCL4L2 ZNF317
NRG3 ARF6 TSPAN3 ENSG00000271538 ENSG00000277553 GJD2-DT SCN2B METAP1 RPS29P33 CABLES2 OR51Q1 EPPK1 HERC3 NPY1R PELO-AS1 ENSG00000242337 PSME2 RNU2-8P SGSM1 SMURF2 DLGAP1-AS6 RPIA HSPH1 DCAF6 RPL32P26
IFI27L2 RNA5SP267 GLT8D2 PMEL MSANTD2-AS1 AC135895.1 CPS1 WDR46 ZDHHC5 ZNF474 GAMT PALM ILRUN-AS1 DPYS TSPAN10 HMGN3 ENSG00000247993 ENSG00000278683 MOB1A TMC5-AS1 OCIAD1-AS1 OPA3 MICOS13 RPS3AP26 GADD45A
ENSG00000228530 MLYCD CACNA2D1 LOC102723690 SBNO1-AS1 KLHL24 AC005759.1 XIRP2 ENSG00000279865 AL035427.1 GNPTG ITGB4 LOC124900371 AC027031.2 LINC01115 MRPS26 WDR31 CAMLG FOXB1 CLEC16A CBR4 TIMM17B ZMPSTE24 LSM7 TTC7B
ZWINT ENSG00000271192 REV3L ZBTB14 GLIS3-AS1 ZFP28 LINC02106 ENSG00000228585 RAD23BP3 IVD SORBS2 VAX1 PTPRB MYL12A LMBR1L TSG101 SPTLC3 PCDH8 BCL2L11 MAPK10 GPM6B NPDC1 KIF2A DDX17 WEE1
LRRC59 SHANK2-AS3 ARGLU1 ANLN LOC124900285 SCN11A NFIL3 AC008537.4 RGL4 ENDOD1 RPS6KA2 SERHL2 ENSG00000228095 IQSEC3P3 DDR1 SENP6 BCAS4 ENSG00000203321 ENSG00000237154 EMP2 NDC1 PTPRC-AS1 AP003969.1 ARL8A LOC124906209
CTAGE3P AC013480.1 AC112187.3 ENSG00000263312 WNT10A PYCR3 OAF ENSG00000234567 TMEM63C TMCO1 PDGFD ENSG00000224149 TMED4 VPS35L DRG2 AC025946.1 LRP2BP RAB3D GFRA1 EIF4A2P5 AC037487.1 PSMA2 RNU6-35P ENSG00000225169 PIM3
TMEM164 ENSG00000250417 BCL10 ENSG00000213026 EPB41L1 RORA-AS2 AKAP3 FAM138E ENSG00000241134 CCDC148 AL162713.1 KRT8P19 INSM1 ENSG00000280087 MIR6833 AC012291.2 CEP290 RPSAP43 TMEM44 SLC36A2 ENSG00000243620 ENSG00000253429 ZSCAN22 HSF4 ENSG00000237940
PCSK7 NSUN4 RAB28 ENSG00000223965 MT-TV DEK AC245884.8 ACADSB AGAP3 TNPO2 ZNHIT2 XPR1 SERPINF1 HPCA SUMO2P13 BCL6 ENSG00000259755 KCNAB2 ROBO2 BTBD9 AL050343.2 FOLR3 NDUFS5P6 SOX15 GON7
AL139123.1 PIF1 RGS22 PARVA CAPN7 DRD1 RNU6-777P TMEM82 GCNA TBK1 SLC66A2 ARHGEF26-AS1 RPL31P31 ENSG00000230866 AC092941.1 AATF CNTRL ENSG00000268230 MTCYBP4 MMEL1 OPN4 OSER1-DT CHORDC1 ZNF76 RN7SKP219
MIR1277 ENSG00000279283 TMEM223 ENSG00000203546 ATAD3A OXA1L LINC02418 FOXP1 EAPP ENSG00000214222 HBS1L RAB2B SNORD116-1 ENSG00000268173 TOR1A SDC4 AC092119.3 AC079949.2 DLX2 ENSG00000260498 CXCL2 CEMP1 DNAJB6P7 PHF8 RPL37A-DT
ENSG00000229119 KRT80 SEPTIN8 RARRES2 ATP5F1A PRH1-PRR4 RF02164 ENSG00000206417 LINC02872 PCIF1 KHDC4 NIN ABHD13 SEC1P TPRN UBE2E2-DT TMEM50A DYRK1A AL353633.1 ENSG00000232044 RFWD3 M1AP ENSG00000259910 PPP1R9B IL23R
BCL11A STAG3L4 ETV2 HNRNPH3P1 VN2R19P PCNX2 TMEM68 SMC6 HPS3 LINC01697 RIN3 MED13 RNA5SP305 AC025162.2 ENSG00000260537 SLC25A27 NAA16 PRDM16 ENSG00000233007 ENSG00000225741 CES3 ENSG00000261459 AP001486.2 XKR5 ENSG00000272663
AC015849.2 PGA3 CYB5B GTSE1 GPR22 COL7A1 MAN2B2 LHX5 ENSG00000235988 BATF2 ENSG00000257896 PCDH7 PFDN4 AC020612.3 MIR6076 MIR551A ZNF346 RPS29P27 NPHP4 LINC03046 WDR82 SLC2A1-DT ENSG00000260093 AL139807.1 ENSG00000231424
DPYSL4 CFAP36 TLR4 PLRG1 MARK2P4 ENSG00000267121 RPL5P6 ZNHIT1 AC133550.3 CLDN18 PDIA4 HMBS NR4A1 RPL23AP1 ENSG00000227001 AC005692.2 RNU6-923P LRP2 SH3BGRL2 ARHGAP32 ELOA ALG8 SNX1 LINC00310 CCDC71L
ANKRD39 ZYX MRPS15P1 AL096799.1 RN7SL862P NFATC2 RNA5S8 GPR3 B3GALT4 APELA LOC124905134 ENSG00000254274 AL354824.1 PSMD10 ACAD8 ZNF462 PPP2R2B LINC01132 ENSG00000253346 SP8 RANBP3 ARHGEF33 RNU1-2 THAP12P8 MIR5684
KIFC3 TNFRSF8 NCAM1 MIR6728 SEC11A ENSG00000236869 ENSG00000267084 TMEM35A CUX1 HCCS ENSG00000255075 ENSG00000273179 BNIP2 LIN28B-AS1 RNU6-438P LBR GLTC1 ENSG00000244513 PABPC1 INO80E SLC25A36 DARS1 CDC42BPA ITFG1 LHFPL2
AA06 SLC6A6 GRINA GGPS1 RNU6-621P MT-ND3 ENSG00000283141 ZNF56P OBI1 AC079310.1 S100A14 RPL8P4 ENSG00000229013 IL15RA ENSG00000231881 MMP2 FKBP15 CX3CL1 ENSG00000220347 KCP COG3 BROX CD53 ABCA9-AS1 AK6
CCDC169 RBL2 ANGPTL2 ENSG00000259556 CREB3L1 KLHL3 ENSG00000258968 AC104187.1 AC006111.1 IFT172 XIAP CCT6P1 SLC15A4 TIMM13 ZNF23 EYS AL137002.1 ENSG00000256028 TATDN3 DOT1L YPEL3 MEF2C ENSG00000255700 ENSG00000232098 SLC6A1
SERINC2 AL136114.1 MIR9-1 RNU6-913P CARS1 JAM2 SNORD87 SNORD34 AC016396.1 PAPOLA MACROH2A1 NEURL1B AC008825.1 RPL32 MIR135B ADAM8 TRAPPC1 FBXL7 PLPPR5 WDR55 RWDD4 APTR ENSG00000253893 ST8SIA5-DT ARF5
SSBP2 ENSG00000229023 SERF2 CAV2-DT SNRPD1 NMT2 ENSG00000278985 ENSG00000225387 CDC42EP1 ANXA6 MYBL2 CDK5RAP2 FAM151B-DT ENSG00000259421 GSK3B-DT AL731577.1 DUSP13B KANK4 XKR4-AS1 TMEM259 AC022916.1 ENHO POLR1C AP003168.2 ENSG00000217801
STT3A-AS1 BTG4 JAG2 AC073575.2 ENSG00000260404 ENSG00000254244 TCAP DNAJC27-AS1 DNASE1L1 DST ARMCX5-GPRASP2 ENSG00000279619 MRPL10 MIR5087 AC008125.1 NBPF3 PDIA3 ARFGEF2 ENSG00000279193 PRDM2 MIR3178 ENPP6 OR10AD1 LOC284798 MTCO1P45
ENSG00000230310 IGLV5-37 PCDHB13 EPHA10 AGPS GSTM3 MT1E IGFBP4 HSD17B3 LINC02243 AC106739.1 MIR3119-1 PEX3 MFN2 LINC00910 ENSG00000213104 RNU4-80P UQCRC2 PGAP3 NHLRC3 CYP1B1-AS1 SESN3 TWF2 STC2 DTWD1
MRPL42 SNORD116-9 LOC730668 CLSTN1 RNF103-CHMP3 EIF4EBP3 HOXC10 ENSG00000278404 AC110285.5 AP000317.1 LOC124900307 S100A3 AL390066.1 NCAPH2 KAT2B SNHG32 AC008406.3 MIR1343 ENSG00000215515 H2BC13 ENPP2 BNIP3 APBA1 ITGA5 PANK2
FAM78B RPL14 ADAD1 PRPS2 CARHSP1 AL158152.2 NUP85 MIR4757 SMU1 ARHGAP24 MYOZ3 LOC100506551 STX10 POLR2G LOC101928053 IGHV1-14 AC083843.2 NCLN DYNLL2-DT FUT8 LY75-CD302 VWA3A ENSG00000204121 CCDC121 STRN3
GPR132 CHRDL1 RPA1 NABP2 INPP4B RNU6ATAC27P RNU6-796P TOB1 ENSG00000270024 PCNT ENSG00000263020 RCAN1 PDK1 FGFR1 HERC4 XDH RNY4P10 APLNR ENSG00000267629 ENSG00000279204 AC139718.1 TMEM183A TNKS2 ENSG00000225979 TTL
SEH1L ENSG00000233672 QKI RFPL3 NKX1-2 ENSG00000256248 PDRG1 LOC124900883 ARHGAP11B-DT NPC2 MIR302CHG PACC1 PLEKHM2 CA10 TP53TG5 KIR2DL4 CBLN1 METTL17 ENSG00000250339 GPR101 AC078909.1 LOC647132 RNPS1 ENSG00000277465 AL138900.2
LOC124900270 MIR4425 MXRA7 C9orf43 ARHGAP8 AC022784.3 NT5C3B ATP11B ADRB1 APOE ST7-AS1 NMNAT1 AC026585.1 DUSP26 GALNT8 TSC2 FCRLB EPB41L4A SNHG28 ZBTB7A APMAP MIR147A MTND5P18 ENSG00000232208 RTL10
RPS27AP19 FOXN2 RAI1 TMCC1 WDR27 GRAMD4 NANP ENSG00000236274 QARS1 ENSG00000241767 RCBTB1 NCK1 DHX16 MTND2P40 TMEM244 PYROXD2 AC142472.1 ACTG1 C19orf48P ADPRH CAPN1 GSPT1 SNORA75B CIDECP1 MIOS
ENSG00000236790 TNFRSF10A-DT SERINC4 SSTR5 TLDC2 ENSG00000177337 RANBP2 PGAM1P11 ZNF77 PEAK1 ENSG00000280367 ENSG00000259349 AL138899.1 STAT1 LINC00839 ENSG00000261804 SPOPL CKS2 TRIB1 CDAN1 MEX3D NGDN CDK12 ENSG00000237121 ENSG00000251118
FIGLA HYCC2 CBFA2T3 CFAP100 LYPD6 SNORD116-4 AC010997.2 RNU6-8 TBC1D19 UFD1 RNA5SP446 PRXL2C DPH6 CHN1 ENSG00000232599 LOC124903852 ENSG00000283515 MRPL11 OR1F12P SPINK2 MIDN SLC6A8 CLYBL-AS2 LOC124900346 PCDHA10
CHD1 ENSG00000233547 CEP135 AL596094.1 LOC124904546 NRDC FSCN1 RN7SL420P LDLR RCN2 ENSG00000270799 TTLL11 ATP12A MARS1 ARHGAP15 ANKRD36C INCENP LENG9 LINC01950 CFAP52 CARTPT PTPN23-DT XRN1 GALNS EIF4A3
NETO1 RRM2 AKR1A1 HNRNPD DTYMK AC092117.1 PIP4K2B DKK3 USP36 AC006538.3 ENSG00000255234 ATMINP1 GRPEL2 SYNGR3 IAH1 FZD8 CHD9NB NUDT22 ENSG00000279056 MIR5189 CYC1 SPATA33 VSTM2L AC090115.1 BTBD8
RXRG ENSG00000261732 F11-AS1 SRL RIPK4 UBE2Q2P1 PTPN6 RAD50 ZNF526 TTPAL ZNF800 PTCD1 CDYL2 OGFOD3 INTS6 TANC2 FBXW7 EIF2B1 ENSG00000282960 STK25 ENSG00000167774 AC090679.2 ENSG00000254348 SEC11C ENSG00000230515
CMAHP DYNLT3 ENSG00000227261 BHLHE41 RPS7P3 MTND5P25 ENSG00000283117 SLC4A8-AS1 ENSG00000260549 GEN1 ENSG00000249249 NTHL1 SMC2 NREP CABP1-DT SCN3B PIBF1 ENSG00000223398 SF3B2 SSBP3-AS1 ENSG00000216523 PHF1 ENSG00000217268 TMEM123 LINC02798
DNM1P47 PRDX5 MIR339 TRAIP DDX41 H3C10 AC010145.1 ARID5B SRMS AL157396.1 ANKS3 TVP23A RPL7L1P2 H2AC17 ENSG00000230415 TRGV8 ENSG00000251050 AC093249.2 FGFRL1 RNU6-29P AC104472.1 SMC3 UBE2T LINC02901 WDR5B-DT
DRC4 ACTN3 TACC1 MAP2K5 SNORD96A FUCA1 ENSG00000197099 GMEB1 ENSG00000248511 SMG9 ARRDC2 CASR JAK2 IQCE CHRM2 SUGT1P1 C8orf33 AL161896.1 AP001372.1 MIR4746 EFCAB8 ART5 ZNF160 SNRPA1-DT MKLN1-AS
TMED1 LPAR1 SRSF8 LRRC3 ENSG00000257800 DCXR CCDC68 ODR4 ENSG00000283495 ACVR1 ZNF444 RNF40 SMAGP DGKQ MIER1 PM20D1 TMEM147-AS1 JAKMIP1-DT ACE UQCRQ WTIP MAFF CEP70 ALAS1 ENSG00000268744
EDIL3-DT AP003393.1 TIMP4 NDUFAF6 IER5L ENSG00000230309 MST1R FSCN3 AC010333.3 HOXA5 ENSG00000260036 NUCLEOLIN LINC01266 MIR378D2HG SOCS3 TMX1 LINC00682 NUTM2A-AS1 PRKN C8orf58 RAD51AP1 TMEM220 AGO1 PFKP FCHO1
TRAJ2 MZT2B AC090844.2 RN7SL643P LOC100419616 HBD RNU7-42P DDN-AS1 PLA2G4B DENND2C RC3H1 SGIP1 ITM2B LOC105274304 ENSG00000230595 NDFIP2-AS1 SEMA3E TRAPPC13 ENSG00000205716 TGS1 AC080188.1 ERLIN1 SYCE1L ENSG00000227141 NKIRAS1
INTS2 PLPPR3 ZNF8-ERVK3-1 ENSG00000232528 ACYP2 MIR4780 AC080078.1 MIR548F2 TNFRSF10B CNN1 SOX5 DNLZ ASTN2 RNU6-373P ASZ1 ENSG00000259750 SMPD4 BID FHIP1A LINC03082 BABAM1 ZNF335 LOC102724877 BCL7A ENSG00000268473
AC012150.1 CX3CR1 MAD2L1BP AC008522.1 DICER1-AS1 CSNK2B STON1 ATP6V1D LRMDA LOC124902940 GBA1 TTC14 RNU1-44P LOC124901165 TMEM74B AQP5 ARHGAP33 KRT76 ENSG00000259430 ERF MAP3K21 ENSG00000159216 ENSG00000246596 GOLGA6A DCAF11
SCAP RNF31 DLG5 PKIG PLXNC1-AS1 ENSG00000249149 PRX AC073486.1 AC017006.1 METTL5P1 ENSG00000224358 UBE3D POMT2 KDM1B RNF128 AC007036.3 ENSG00000265408 CYFIP2 SNORD43 AC068014.1 ENSG00000197038 RHOC GLB1 MXI1 ZNF285
CNTNAP5-DT ZNF451 MAP3K2-DT EIF2AK3 SLCO5A1-AS1 TCAIM AL135937.1 BCR ENSG00000280968 ZNF736 COX6B2 SIRT4 VTI1B ENSG00000279733 DUSP14 AC007881.3 CD81 MARK2 ENSG00000231304 ZC2HC1A FOXF2 RNU6-951P PDGFRA STAT2 AL031428.1
RNF149 MIR1285-1 FKBP4 SPX ZNF175 LINC01569 OR2H2 ENSG00000244879 ENSG00000233328 CD72 UST SFR1 RNA5SP359 ENSG00000258955 GLDN RAB17 ACAD9 SNHG8 LINC02950 AC124784.1 AL451105.2 SAP30 PDLIM5 AC027307.1 BIRC6
